Organism: Schizosaccharomyces pombe
Source: PomBase single-locus phenotype annotations

Genes whose perturbation gives this phenotype (1):
- set7 (histone lysine methyltransferase Set7): set7-N79A (amino_acid_mutation, Not assayed or wild type, Enzyme assay data) PMID:30773398; set7-Y61A (amino_acid_mutation, Not assayed or wild type, Enzyme assay data) PMID:30773398; set7-H80A (amino_acid_mutation, Not assayed or wild type, Enzyme assay data) PMID:30773398; 3 more

Phenotype: abolished histone H3-K37 methylation
A cellular process phenotype in which methylation of lysine at position 37 of histone H3 does not occur.
Identifier: FYPO:0006858
Synonyms: abolished histone H3 K37 methylation; abolished histone H3K37me; abolished histone lysine H3 K37 methylation; histone H3-K37 methylation abolished; histone H3-K37 methylation absent
Parent terms: is a abnormal histone H3-K37 methylation
